Resistance iModulon
Escherichia coli K-12 MG1655, iModulonDB, dataset precise1k

Function: Multidrug resistance; stress response to harmful compounds/antibiotics
Category: Uncharacterized
Method: independent component analysis of an RNA expression compendium
Expression variance explained: 0.41%

Member genes:
- yqiD (b4756): protein YqiD [Function unknown]
- ykgL (b0295): uncharacterized protein YkgL
- cspE (b0623): transcription antiterminator and regulator of RNA stability [Transcription]
- tatE (b0627): twin arginine protein translocation system - TatE protein [Intracellular trafficking, secretion, and vesicular transport]
- ybfA (b0699): DUF2517 domain-containing protein YbfA [Function unknown]
- acrZ (b0762): multidrug efflux pump accessory protein AcrZ [Intracellular trafficking, secretion, and vesicular transport]
- grxA (b0849): reduced glutaredoxin 1 [Post-translational modification, protein turnover,and chaperones]
- ycaR (b0917): UPF0434 family protein YcaR [Function unknown]
- rmf (b0953): ribosome modulation factor [Translation, ribosomal structure and biogenesis]
- ynaJ (b1332): DUF2534 domain-containing protein YnaJ [Function unknown]
- mokB (b1420): putative regulatory protein MokB
- sra (b1480): 30S ribosomal subunit protein S22 [Translation, ribosomal structure and biogenesis]
- gnsB (b1550): Qin prophage; protein GnsB [Function unknown]
- cspB (b1557): Qin prophage; cold shock-like protein CspB [Transcription]
- hokD (b1562): Qin prophage; toxic protein HokD [Function unknown]
- fumD (b1675): fumarase D [Function unknown]
- lpp (b1677): murein lipoprotein [Cell wall/membrane/envelope biogenesis]
- ydiH (b1685): protein YdiH [Function unknown]
- ydiE (b1705): PF10636 family protein YdiE [Inorganic ion transport and metabolism]
- yobF (b1824): DUF2527 domain-containing protein YobF [Function unknown]
- mgrB (b1826): PhoQ kinase inhibitor [Function unknown]
- yecH (b1906): DUF2492 domain-containing protein YecH [Function unknown]
- yecF (b1915): DUF2594 domain-containing protein YecF [Function unknown]
- dsrB (b1952): protein DsrB [Function unknown]
- yfgG (b2504): protein YfgG [Function unknown]
- yqaE (b2666): Pmp3 family protein [Function unknown]
- ygdI (b2809): DUF903 domain-containing lipoprotein YgdI [Cell wall/membrane/envelope biogenesis]
- ygdR (b2833): DUF903 domain-containing lipoprotein YgdR [Function unknown]
- glgS (b3049): surface composition regulator [Function unknown]
- yhaL (b3107): uncharacterized protein YhaL
- yhfL (b3369): DUF4223 domain-containing lipoprotein YhfL [Function unknown]
- yhjR (b3535): PF10945 family protein YhjR [Function unknown]
- rpmH (b3703): 50S ribosomal subunit protein L34 [Translation, ribosomal structure and biogenesis]
- maoP (b3764): macrodomain Ori protein [Function unknown]
- rhoL (b3782): rho operon leader peptide
- yjaA (b4011): stress response protein [Function unknown]
- yjbJ (b4045): putative stress response protein [Function unknown]
- ytfK (b4217): DUF1107 domain-containing protein YtfK [Function unknown]
- pyrL (b4246): pyrBI operon leader peptide [Nucleotide transport and metabolism]
- blr (b4409): beta-lactam resistance protein
- ecnB (b4411): bacteriolytic entericidin B lipoprotein [Function unknown]
- ldrA (b4419): small toxic polypeptide LdrA [Function unknown]
- hokB (b4428): toxin HokB [Function unknown]
- ldrD (b4453): small toxic polypeptide LdrD [Function unknown]
- torI (b4501): CPS-53 (KpLE1) prophage; prophage CPS-53 recombination directionality factor and response regulator inhibitor [Transcription]
- cydX (b4515): cytochrome bd-I ubiquinol oxidase subunit CydX [Function unknown]
- ymgF (b4520): inner membrane protein that interacts with cell division proteins
- yniD (b4535): uncharacterized protein YniD
- yohO (b4542): UPF0387 family protein YohO
- ypfN (b4547): UPF0370 protein YpfN [Function unknown]
- arfA (b4550): alternative ribosome-rescue factor A [Function unknown]
- yciY (b4595): uncharacterized protein YciY
- sgrT (b4662): putative inhibitor of the PtsG glucose transporter [Energy production and conversion]
- yshB (b4686): uncharacterized protein YshB
- ykgS (b4688): CP4-6 prophage; protein YkgS [Function unknown]
- mntS (b4705): small protein MntS
- rseD (b4725): rpoE leader peptide
- yqhI (b4755): protein YqhI [Secondary metabolites biosynthesis, transport, and catabolism]
